# hereditary spastic paraplegia 12

Organism: Xenopus laevis
Source: Alliance of Genome Resources disease annotations
Evidence codes: IEA electronic annotation

A hereditary spastic paraplegia that has material basis in mutation in the RTN2 gene on chromosome 19q13.

Associated genes (2):
- rtn2.L (reticulon 2 L homeolog): implicated via orthology, IEA based on RTN2 (Hsa)
- rtn2.S (reticulon 2 S homeolog): implicated via orthology, IEA based on RTN2 (Hsa)

Identifier: DOID:0110765
Synonyms: autosomal dominant spastic paraplegia 12; autosomal dominant spastic paraplegia type 12; RTN2-RELATED CONDITION; SPG12
Parent terms: is a autosomal dominant disease; is a hereditary spastic paraplegia
